Organism: Homo sapiens
Source: Gene Ontology annotations
Aspect: biological process
Evidence codes: IBA biological aspect of ancestor; IDA direct assay; IEA electronic annotation; IMP mutant phenotype; ISS sequence or structural similarity; NAS non-traceable author statement; TAS traceable author statement

Genes annotated directly (22):
- PFKFB3 (6-phosphofructo-2-kinase/fructose-2,6-biphosphatase 3): involved in, NAS PMID:15581487
- GAPDH (glyceraldehyde-3-phosphate dehydrogenase): involved in, IBA; IEA
- PGK2 (phosphoglycerate kinase 2): involved in, NAS PMID:3453121; IEA; IBA
- PGAM4 (phosphoglycerate mutase family member 4): involved in, NAS PMID:11961099; IMP PMID:22590500; IEA
- ALDOA (aldolase, fructose-bisphosphate A): involved in, IMP PMID:14615364; IDA PMID:14766013; IEA; IBA
- HK2 (hexokinase 2): involved in, TAS PMID:23962723; IEA; IBA
- ENO2 (enolase 2): involved in, IEA; IBA; ISS PMID:22087329
- PFKFB4 (6-phosphofructo-2-kinase/fructose-2,6-biphosphatase 4): involved in, NAS PMID:15581487
- PGAM2 (phosphoglycerate mutase 2): involved in, IMP PMID:6262916; IEA
- PFKFB2 (6-phosphofructo-2-kinase/fructose-2,6-biphosphatase 2): involved in, IDA PMID:11069105; NAS PMID:15581487
- PGK1 (phosphoglycerate kinase 1): involved in, IMP PMID:7391028; IEA; IBA
- PFKL (phosphofructokinase, liver type): involved in, IDA PMID:22923583; IDA PMID:6227635; IDA PMID:6444532; IEA
- PKM (pyruvate kinase M1/2): involved in, IDA PMID:20847263; IEA; IBA
- HK1 (hexokinase 1): involved in, TAS PMID:3207429; IEA; IBA
- GAPDHS (glyceraldehyde-3-phosphate dehydrogenase, spermatogenic): involved in, IBA; IEA
- UCP2 (uncoupling protein 2): involved in, IMP PMID:24395786
- LDHA (lactate dehydrogenase A): involved in, NAS PMID:1953713
- ALDOB (aldolase, fructose-bisphosphate B): involved in, IDA PMID:10625657; IDA PMID:10970798; IEA; IBA
- PKLR (pyruvate kinase L/R): involved in, NAS PMID:23270483; IEA; IBA
- PFKFB1 (6-phosphofructo-2-kinase/fructose-2,6-biphosphatase 1): involved in, NAS PMID:12379646; TAS PMID:12379646
- PGM1 (phosphoglucomutase 1): involved in, TAS PMID:8257433
- PFKM (phosphofructokinase, muscle): involved in, NAS PMID:24817713; IMP PMID:6444532; IEA

Genes annotated directly: involved in, IEA; IBA (9):
- ALDOC (aldolase, fructose-bisphosphate C)
- ENO1 (enolase 1)
- ENO3 (enolase 3)
- ENO4 (enolase 4)
- GCK (glucokinase)
- GPI (glucose-6-phosphate isomerase)
- HK3 (hexokinase 3)
- HKDC1 (hexokinase domain containing 1)
- TPI1 (triosephosphate isomerase 1)

Genes annotated directly: involved in, IEA (4):
- ADPGK (ADP dependent glucokinase)
- BPGM (bisphosphoglycerate mutase)
- PFKP (phosphofructokinase, platelet)
- PGAM1 (phosphoglycerate mutase 1)

Complexes and other annotated entities (6):
- 6-phosphofructo-2-kinase/fructose-2,6-biphosphatase 1 complex: involved in, NAS PMID:12379646
- 6-phosphofructo-2-kinase/fructose-2,6-biphosphatase 2 complex: involved in, NAS PMID:15581487
- 6-phosphofructo-2-kinase/fructose-2,6-biphosphatase 3 complex: involved in, NAS PMID:15581487
- 6-phosphofructo-2-kinase/fructose-2,6-biphosphatase 4 complex: involved in, NAS PMID:15581487
- 6-phosphofructokinase, M4 homotetramer: involved in, NAS PMID:24817713
- PKL pyruvate kinase complex: involved in, NAS PMID:23270483

Further genes annotated to more specific terms (2):
- FOXK1 (forkhead box K1)
- FOXK2 (forkhead box K2)

GO term: glycolytic process
The chemical reactions and pathways resulting in the breakdown of a carbohydrate into pyruvate, with the concomitant production of a small amount of ATP and the reduction of NAD(P) to NAD(P)H. Glycolysis begins with the metabolism of a carbohydrate to generate products that can enter the pathway and ends with the production of pyruvate. Pyruvate may be converted to acetyl-coenzyme A, ethanol, lactate, or other small molecules.
Identifier: GO:0006096
Parent terms: is a pyruvate metabolic process; is a generation of precursor metabolites and energy; is a carbohydrate catabolic process; is a pyridine nucleotide catabolic process; is a ADP catabolic process; is a ATP metabolic process; is a nicotinamide nucleotide metabolic process; part of aerobic respiration
Child terms with annotated genes: glycolytic process through fructose-6-phosphate (26)
